Organism: Caenorhabditis elegans
Source: Gene Ontology annotations
Aspect: biological process
Evidence codes: IBA biological aspect of ancestor

Genes annotated directly (1):
- hex-1 (Beta-hexosaminidase A): involved in, IBA

Further genes annotated to more specific terms (12):
chhy-1, lys-1, lys-10, lys-2, lys-3, lys-4, lys-5, lys-6, lys-7, lys-8, sqv-2, sqv-4

GO term: glycosaminoglycan metabolic process
The chemical reactions and pathways involving glycosaminoglycans, any of a group of linear polysaccharides composed of repeating disaccharide units.
Identifier: GO:0030203
Synonyms: glycosaminoglycan metabolism
Parent terms: is a aminoglycan metabolic process
Child terms with annotated genes: peptidoglycan metabolic process (9); glycosaminoglycan biosynthetic process (2); glycosaminoglycan catabolic process (10); hyaluronan metabolic process (1)
